# 3,3',4'-TRIHYDROXYFLAVONE

Organism: Homo sapiens
Source: DGIdb

Targets (7):
- ALOX15 (arachidonate 15-lipoxygenase): DTC
- ALOX15B (arachidonate 15-lipoxygenase type B): DTC
- HSD17B10 (hydroxysteroid 17-beta dehydrogenase 10): DTC
- KDM4E (lysine demethylase 4E): DTC
- MAPT (microtubule associated protein tau): DTC
- POLK (DNA polymerase kappa): DTC
- RECQL (RecQ like helicase): DTC
